Gene group: Tubulin alpha family (TUBA)
Species: Homo sapiens
Database: HGNC gene groups
Description: Alpha-tubulins are globular GTP-binding proteins that, together with beta-tubulins, form the alpha/beta-tubulin heterodimer, the fundamental building block of microtubules in eukaryotic cells. Unlike beta-tubulin, alpha-tubulin binds GTP non-exchangeably.
Identifier: HGNC group 3660
Parent terms: subgroup of Tubulins (TUB)

Members (12):
- LRRC74BNL (LRRC74B N-terminal like)
- TUBA1A (tubulin alpha 1a)
- TUBA1B (tubulin alpha 1b)
- TUBA1C (tubulin alpha 1c)
- TUBA3C (tubulin alpha 3c)
- TUBA3D (tubulin alpha 3d)
- TUBA3E (tubulin alpha 3e)
- TUBA3GP (tubulin alpha 3g pseudogene)
- TUBA4A (tubulin alpha 4a)
- TUBA4B (tubulin alpha 4b)
- TUBA8 (tubulin alpha 8)
- TUBAL3 (tubulin alpha like 3)
